# GO0051272 positive regulation of cellular component movement

Organism: Rattus norvegicus
Source: miEAA, miRWalk GO mature

microRNAs (1):
rno-miR-127-3p
